GO term: actin monomer binding
Species: Arabidopsis thaliana
Database: Gene Ontology annotations
Description: Binding to monomeric actin, also known as G-actin.
Identifier: GO:0003785
Synonyms: G actin binding
Parent terms: is a actin binding
Aspect: molecular function
Evidence codes: IBA biological aspect of ancestor; IDA direct assay; TAS traceable author statement

Genes annotated directly (3):
- AT2G34150 (SCAR family protein): enables, IDA PMID:15296761
- PIP5K1 (phosphatidylinositol-4-phosphate 5-kinase 1): enables, IDA PMID:17379598
- PRF5 (profilin 5): enables, TAS PMID:11977080; IBA

Genes annotated directly: enables, IBA (4):
- PFN2 (profilin 2)
- PRF1 (profilin 1)
- PRF3 (profilin)
- PRF4 (profilin 4)
